# regulation of synaptic vesicle endocytosis

Organism: Canis lupus familiaris
Source: Gene Ontology annotations
Aspect: biological process
Evidence codes: IBA biological aspect of ancestor; IEA electronic annotation

Any process that modulates the frequency, rate or extent of synaptic vesicle endocytosis.

Genes annotated directly (1):
- LRRK2 (leucine rich repeat kinase 2): involved in, IBA; IEA

Genes annotated directly: involved in, IEA (4):
- SYT11 (synaptotagmin 11)
- PRKN (parkin RBR E3 ubiquitin protein ligase)
- ARPC3 (actin related protein 2/3 complex subunit 3)
- DGKQ (diacylglycerol kinase theta)

Further genes annotated to more specific terms (2):
NLGN1, TOR1A

Identifier: GO:1900242
Parent terms: is a regulation of endocytosis; is a regulation of synaptic vesicle recycling
Regulates: regulates synaptic vesicle endocytosis
Child terms with annotated genes: positive regulation of synaptic vesicle endocytosis (2)
